# long-chain fatty acyl-CoA hydrolase activity

Organism: Escherichia coli K-12
Source: Gene Ontology annotations
Aspect: molecular function
Evidence codes: EXP inferred from experiment; IBA biological aspect of ancestor; IDA direct assay; IEA electronic annotation

Catalysis of the reaction: a long-chain fatty acyl-CoA + H2O = a long-chain fatty acid + CoA + H+. A long-chain fatty acid has an aliphatic tail containing 13 to 22 carbons.

Genes annotated directly (5):
- tesA (multifunctional acyl-CoA thioesterase I and protease I and lysophospholipase L1): enables, IDA PMID:9070299; IEA
- tesB (acyl-CoA thioesterase II): enables, IEA
- yciA (acyl-CoA thioesterase YciA): enables, IDA PMID:18247525; IBA
- fadM (long-chain acyl-CoA thioesterase FadM): enables, IEA
- yigI (acyl-CoA thioesterase YigI): enables, EXP PMID:35876515

Identifier: GO:0052816
Parent terms: is a fatty acyl-CoA hydrolase activity
